Organism: Mus musculus
Source: Enrichr library MGI Mammalian Phenotype Level 4 2024
Set type: genes associated with a phenotype
Resource: http://www.informatics.jax.org/

Genes (37):
Alx3, INS, Kcnh6, Gck, Spop, Tgfbi, Cacna1e, Myd88, Slc30a8, Tpcn2, Adra1b, Hipk3, Eif2ak3, Tlr3, Rps6kb1, Prkag2, Pdx1, Snap25, Sec61a1, Mnx1, Rims2, Lepr, Cacna1d, Gem, Mpg,
Rapgef3, Hprt1, Mapk13, Lep, Cadps2, Ifng, Bad, Abhd6, Fem1b, Kcnb1, Sgpp2, Gjd2

Gene list: Abnormal Pancreatic Beta Cell Physiology MP:0003562
